Organism: Mus musculus
Source: Alliance of Genome Resources disease annotations
Evidence codes: IEA electronic annotation; TAS traceable author statement

Associated genes (2):
- Grip1 (glutamate receptor interacting protein 1): implicated, TAS (Grip1<tm1Paw>) PMID:11983858
- Col7a1 (collagen, type VII, alpha 1): implicated, TAS (Col7a1<tm1Lbt>) PMID:18382769; TAS (Col7a1<em#Jtol>) PMID:28892093; TAS (Col7a1<tm1Uit>) PMID:19893033; 1 more | implicated via orthology, IEA based on Col7a1 (Rno)

Disease: recessive dystrophic epidermolysis bullosa
An epidermolysis bullosa dystrophica characterized by recurrent blistering at the level of the sublamina densa beneath the cutaneous basement membrane; it has material basis in homozygous or compound heterozygous mutation in the gene encoding type VII collagen (COL7A1) on chromosome 3p21.
Identifier: DOID:0060642
Synonyms: autosomal recessive dystrophic epidermolysis bullosa generalisata gravis; autosomal recessive dystrophic epidermolysis bullosa, Hallopeau-Siemens type; autosomal recessive epidermolysis bullosa dystrophica inversa; dystrophic epidermolysis bullosa, autosomal recessive; epidermolysis bullosa dystrophica, AR; epidermolysis bullosa dystrophica, autosomal recessive
Parent terms: is a autosomal recessive disease; is a epidermolysis bullosa dystrophica
